Organism: Homo sapiens
Source: Human Reference Atlas ASCT+B tables
Organ: prostate female
References: DOI: 10.1002/path.5751

Gene markers (3):
- RGS13 (regulator of G protein signaling 13)
- SH2D6 (SH2 domain containing 6)
- TRPM5 (transient receptor potential cation channel subfamily M member 5)

Cell type: tuft epithelia, prostate female
Located in: epithelium of female urethra
